Thoracic thymus_CT1_macrophage
Homo sapiens, Harmonizome dataset HuBMAP ASCT+B Annotations

Link: http://purl.obolibrary.org/obo/CL_0000866
Set type: cell type
Association: gene-cell type associations from curated genetic association studies
Measurement: association by various assays and literature curation

Genes (14):
- LGMN (legumain)
- APOE (apolipoprotein E)
- MS4A7 (membrane spanning 4-domains A7)
- STAB1 (stabilin 1)
- ICAM1 (intercellular adhesion molecule 1)
- CD209 (CD209 molecule)
- C1QA (complement C1q A chain)
- CD163 (CD163 molecule)
- SELENOP (selenoprotein P)
- RNASE1 (ribonuclease A family member 1, pancreatic)
- C1QB (complement C1q B chain)
- CD68 (CD68 molecule)
- C1QC (complement C1q C chain)
- SLC40A1 (solute carrier family 40 member 1)
